serotonin secretion
Rattus norvegicus, Gene Ontology annotations

The regulated release of serotonin by a cell. Serotonin (5-hydroxytryptamine, or 5-HT) is a monoamine synthesized in serotonergic neurons in the central nervous system, enterochromaffin cells in the gastrointestinal tract and some immune system cells.

Identifier: GO:0001820
Synonyms: 5-HT secretion; 5-hydroxytryptamine secretion
Parent terms: is a organic hydroxy compound transport; is a signal release; is a nitrogen compound transport
Child terms with annotated genes: serotonin secretion involved in inflammatory response (5); serotonin secretion, neurotransmission (1)
Aspect: biological process
Evidence codes: ISO sequence orthology

Genes annotated directly: acts upstream of or within, ISO (4):
Fcer1a, Fcgr2a, LOC134481532, Syk

Further genes annotated to more specific terms (5):
- Cd300a (Cd300a molecule)
- Fcer1g (Fc epsilon receptor Ig)
- P2rx1 (purinergic receptor P2X 1)
- Slc18a2 (solute carrier family 18 member A2)
- Xbp1 (X-box binding protein 1)
